# NPAS2 (neuronal PAS domain protein 2)

Organism: Homo sapiens
Source: ChEA3 tissue library, brain
Content: genes co-expressed with the factor in samples of this tissue

Co-expressed genes (300):
VIPR1 ANKRD24 KCNB1 TSPYL2 SPTBN4 TSPOAP1 UNC13A TESPA1 PDE2A RAP1GAP GRIN1 KCNMA1 DLGAP1 CACNA1I DLGAP2 STX1A NGEF KCNT1 CIT CACNA1C JAKMIP1 CRACDL CHD5 ERICH3 DLGAP3
PPP2R2C PITPNM2 PDZD2 CABP1 KCNH1 MICAL2 DGKZ UNC80 DOCK3 BRINP2 TRANK1 SYT7 HRH2 RASGRF1 KCNH3 ICAM5 RIMBP2 CACNG8 CACNA1B PI4KA KCNC2 ATP2B2 JAKMIP3 RBFOX1 PTPN5
PITPNM3 CAMK2A SYNPO ZNF365 C4orf50 JADE2 FAM153B PRKCB FAM153A KCNQ5 CYP46A1 IQSEC2 ARHGAP26 DDN CNNM1 ATP2B3 HLF SLC6A7 ARHGEF4 RAPGEFL1 EPHB6 GPR61 CAMKK1 NPTXR RPH3A
GPRASP1 SHISA7 AC068279.3 CACNG3 MPRIP ABLIM2 SYN2 EXTL1 AK5 GRM5 SIRPA JPH4 PLCH2 SYCE1 SCN8A SLC4A10 SNPH MYRIP ELFN2 RUNDC3A PHF24 CHN1 ABCC8 STUM DNM1
MROH1 SLC6A17 DENND3 ST8SIA5 RASGEF1A COBL PRKCE ABR AP3B2 EPB41L2 MINK1 UNC5A PCLO PDE4DIP LRFN5 VWA5B2 SEPTIN5 CHRM1 TRIM9 RAP1GAP2 KIF5A KCNIP3 BHLHE40 AJAP1 FBXO41
MRTFB CNTNAP1 CES4A KALRN C1orf115 SLC6A1 KCNAB2 LRTM2 HPCAL4 PRNP PPIP5K1 CBLN2 NIPAL2 YJEFN3 KCNJ9 PACSIN1 SHANK1 IDS KCNIP2 LMO7 ITPR1 KNDC1 GLS HCN1 KCNS2
JPH3 PPP3R1 PPP1R16B MTUS2 TSPAN7 BSN SYP RGS7 NPM2 MGLL PNMA3 SLC60A1 KIAA1549L ADCY2 GABARAPL1 IQSEC1 NR3C2 EGR3 SNX32 KIFC2 NEGR1 ANKS1B KCNA2 CLSTN1 SMARCA2
CACNA2D3 AGAP2 ZDHHC11B CAMK1D LMTK3 HIVEP2 STXBP5L OPTN RAB11FIP4 ADGRB1 PKD2L1 CEP170B SLC17A7 VSNL1 NCS1 B3GAT1 C11orf87 TPPP CACNB1 SEC14L5 STX1B SULT4A1 SYNE1 PTPRB DLG4
R3HDM1 FMN1 SERPINI1 SLC12A5 NPIPB5 HPCA SH3PXD2A PPFIA3 FBXL16 PTK2B RYR2 CORO6 GABRG2 KIAA0513 PNMA8B RASGRF2 GPR179 PPP1R9B PCDH1 PNPLA7 PRKCG MEF2D CMAHP PSD CPNE5
SCN2B TACC1 SOWAHA ANXA11 DMTN GRAMD1B GRIN2A PDE1B RNF112 GAS7 GABBR2 OPCML IPCEF1 NRGN SCN2A ZDHHC23 MCF2L2 SUSD4 OGDHL MGAT5B ADGRB2 ZNF385B TMEM132D CCPG1 MAP1A
HSPA12A SEC16B THRB ASTN1 PEX5L MAP3K10 MAPK8IP3 RP5-1187M17.10 ITPKA NCDN FRMPD4 PLCB1 VSTM2A REPS2 DCAF6 NEURL1 MEF2C MICAL3 BEGAIN FRRS1L SPTBN2 NRG3 GABBR1 CSMD1 CALM3
SORL1 PPFIA4 DLG2 GDA HCN2 KSR2 PCDHGC5 AAK1 TOM1L2 OLFM1 BRSK1 SLC22A24 RXFP1 NTM KCNJ4 SLC22A8 LONRF2 IQSEC3 ZFYVE28 SLC8A2 CAMTA2 GRIA3 MAP3K5 SCN3B GRIK2
